Organism: Caenorhabditis elegans
Source: Alliance of Genome Resources disease annotations
Evidence codes: IEA electronic annotation

Associated genes (1):
- F26E4.7 (FAS1 domain-containing protein): implicated via orthology, IEA based on TGFBI (Hsa)

Disease: Thiel-Behnke corneal dystrophy
An epithelial-stromal TGFBI dystrophy that is characterized by recurrent erosions and honeycomb-shaped opacification located in the cornea, proteinaceous deposits in the anterior stroma and subepithelium, and progressive early vision loss, and has material basis in autosomal dominant inheritance of heterozygous mutation of transforming growth factor beta-induced gene located in chromosome 5q31.1, which encodes keratoepithelin. Abnormalities lead to increased protein deposition and disruption especially of Bowman's membrane of the cornea.
Identifier: DOID:0060455
Synonyms: anterior limiting membrane dystrophy type II; CDB2; CDTB; corneal dystrophy honeycomb-shaped; corneal dystrophy of Bowman layer, type II; corneal dystrophy of the Bowman layer, type 2
Parent terms: is a autosomal dominant disease; is a epithelial-stromal TGFBI dystrophy
